# MMV009085

Organism: Homo sapiens
Source: DGIdb

Targets (8):
- ATAD5 (ATPase family AAA domain containing 5): DTC
- ERG (ETS transcription factor ERG): DTC
- FEN1 (flap structure-specific endonuclease 1): DTC
- HTT (huntingtin): DTC
- IDH1 (isocitrate dehydrogenase (NADP(+)) 1): DTC
- RECQL (RecQ like helicase): DTC
- RGS12 (regulator of G protein signaling 12): DTC
- SMAD3 (SMAD family member 3): DTC
